GO term: nuclear exosome (RNase complex)
Species: Drosophila melanogaster
Database: Gene Ontology annotations
Description: A ribonuclease complex that has 3-prime to 5-prime processive and distributive hydrolytic exoribonuclease activity and endoribonuclease activity, producing 5-prime-phosphomonoesters. Participates in a multitude of cellular RNA processing and degradation events preventing nuclear export and/or translation of aberrant RNAs. Restricted to processing linear and circular single-stranded RNAs (ssRNA) only. RNAs with complex secondary structures may have to be unwound or pre-processed by co-factors prior to entering the complex, esp if the 3-prime end is structured.
Identifier: GO:0000176
Synonyms: eukaryotic exosome multienzyme ribonuclease complex; nuclear exosome (ribonuclease complex); nuclear exosome multienzyme ribonuclease complex
Parent terms: is a exosome (RNase complex); is a nuclear protein-containing complex; part of nuclear lumen
Aspect: cellular component
Evidence codes: IBA biological aspect of ancestor; IDA direct assay; IEA electronic annotation; ISS sequence or structural similarity

Genes annotated directly (10):
- Csl4 (Csl4): part of, IDA PMID:12490954; IBA; ISS PMID:12490954
- Dis3 (Dis3): part of, IDA PMID:12490954; IBA; IEA; ISS PMID:12490954
- Mtr3 (Mtr3): part of, IDA PMID:12490954; IBA; ISS PMID:12490954
- Rrp4 (Rrp4): part of, IDA PMID:12490954; IBA; ISS PMID:12490954
- Rrp40 (Ribosomal RNA processing 40): part of, IDA PMID:12490954; IBA; ISS PMID:12490954
- Rrp42 (Rrp42): part of, IDA PMID:12490954; IBA; ISS PMID:12490954
- Rrp45 (Rrp45): part of, IBA
- Rrp46 (Rrp46): part of, IDA PMID:12490954; IBA; ISS PMID:12490954
- Rrp6 (Rrp6): part of, IDA PMID:12490954; IEA; IBA; ISS PMID:12490954
- Ski6 (Ski6): part of, IDA PMID:12490954; IBA; ISS PMID:12490954
